# GOBP_RESPONSE_TO_INSULIN_LIKE_GROWTH_FACTOR_STIMULUS

Organism: Homo sapiens
Source: MSigDB 2026.2.Hs, GO biological process

response to insulin-like growth factor stimulus

Members (6):
AKT1, APP, BACE1, CASP3, PHEX, XBP1

Exact source: GO:1990418
